Pan-Chung-Bellen syndrome
Xenopus laevis, Alliance of Genome Resources disease annotations

A syndromic intellectual disability characterized by developmental delay, impaired intellectual development, dysmorphic features, and congenital anomalies in cardiovascular, skeletal, gastrointestinal, renal, and urogenital systems that has material basis in heterozygous mutation in the FRY-like transcription coactivator gene on chromosome 4p11.

Identifier: DOID:0061146
Synonyms: FRYL RELATED DISORDER; PCBS
Parent terms: is a autosomal dominant disease; is a syndromic intellectual disability; is a Multiple Abnormalities
Evidence codes: IEA electronic annotation

Associated genes (2):
- fryl.S (FRY like transcription coactivator S homeolog): implicated via orthology, IEA based on FRYL (Hsa)
- fryl.L (FRY like transcription coactivator L homeolog): implicated via orthology, IEA based on FRYL (Hsa)
